# ANKRD9

Organism: Homo sapiens
Source: miEAA, miRTarBase mature

microRNAs (41):
- hsa-miR-106a-3p
- hsa-miR-122-5p
- hsa-miR-1289
- hsa-miR-129-5p
- hsa-miR-1304-3p
- hsa-miR-130a-3p
- hsa-miR-130b-3p
- hsa-miR-143-3p
- hsa-miR-24-3p
- hsa-miR-301a-3p
- hsa-miR-301b-3p
- hsa-miR-3120-5p
- hsa-miR-3124-3p
- hsa-miR-3135b
- hsa-miR-3198
- hsa-miR-340-5p
- hsa-miR-3652
- hsa-miR-3666
- hsa-miR-4284
- hsa-miR-4294
- hsa-miR-4295
- hsa-miR-4309
- hsa-miR-431-5p
- hsa-miR-4430
- hsa-miR-4534
- hsa-miR-454-3p
- hsa-miR-4708-5p
- hsa-miR-4770
- hsa-miR-504-3p
- hsa-miR-511-5p
- hsa-miR-587
- hsa-miR-6088
- hsa-miR-6514-5p
- hsa-miR-652-3p
- hsa-miR-6722-5p
- hsa-miR-6830-3p
- hsa-miR-6890-3p
- hsa-miR-8055
- hsa-miR-8057
- hsa-miR-8082
- hsa-miR-924
